Gene list: mitotic cell cycle, embryonic (GO:0045448)
Species: Drosophila melanogaster
Database: FlyEnrichr library GO Biological Process GeneRIF Predicted zscore
Set type: genes predicted for the term from their co-expression with genes already linked to it

Genes (22):
- Mgtor (Megator)
- FLASH (FLICE-associated huge protein)
- sti (sticky)
- Ran (Ran)
- mu2 (mutator 2)
- nito (spenito)
- Klp67A (Kinesin-like protein at 67A)
- Prp40 (pre-mRNA processing factor 40)
- BubR1 (Bub1-related kinase)
- Nup154 (Nucleoporin 154kD)
- ADD1 (ADD domain-containing protein 1)
- Incenp (Inner centromere protein)
- stwl (stonewall)
- Cap-D2 (CAP-D2 condensin subunit)
- polybromo (polybromo)
- rig (rigor mortis)
- Ino80 (INO80 complex subunit)
- CoRest (CoRest)
- Nup358 (Nucleoporin 358kD)
- Chro (Chromator)
- Hmr (Hybrid male rescue)
- Spc105R (Spc105-related)
